LAMTOR2 (Homo sapiens): relations recorded in curated interaction databases

LAMTOR2 interacts with ABCB10 (BioGRID) [PMID 22939629]; ABHD11 (BioGRID) [PMID 31536960]; AK4 (BioGRID) [PMID 31536960]; ANLN (BioGRID) [PMID 33961781]; ARL8B (BioGRID) [PMID 35271311]; ATP5F1C (BioGRID) [PMID 31536960]; ATP6AP2 (IntAct/BioGRID) [PMID 26496610]; ATP6V0A1 (BioGRID) [PMID 35271311]; ATP6V0D1 (IntAct/DIP/BioGRID) [PMID 25567906, 35271311, 35831314]; ATP6V1A (BioGRID) [PMID 31536960, 35831314]; ATP6V1B2 (IntAct/DIP/BioGRID) [PMID 25567906, 35831314]; ATP6V1G2-DDX39B (BioGRID) [PMID 35271311]; BLOC1S1 (BioGRID) [PMID 35271311]; BLOC1S2 (BioGRID) [PMID 35271311]; BORCS5 (BioGRID) [PMID 35271311]; BORCS6 (IntAct/BioGRID) [PMID 26186194, 28514442, 32296183, 33961781]; BORCS7 (BioGRID) [PMID 35271311]; BTF3 (BioGRID) [PMID 33961781]; CDC16 (BioGRID) [PMID 33961781]; CDC23 (BioGRID) [PMID 33961781]; CDC27 (BioGRID) [PMID 33961781]; CDC42 (BioGRID) [PMID 31871319]; CFTR (IntAct) [PMID 36012204]; CPNE8 (BioGRID) [PMID 22939629]; CSNK1G3 (BioGRID) [PMID 33961781].
LAMTOR2 interacts with DPP4 (BioGRID) [PMID 34709727]; DYNLRB1 (BioGRID) [PMID 22939629]; ECE1 (BioGRID) [PMID 22939629]; ERBB3 (IntAct/BioGRID) [PMID 31980649]; ESR2 (BioGRID) [PMID 29509190]; FLOT1 (BioGRID) [PMID 22939629]; FTH1 (BioGRID) [PMID 33961781]; HCCS (BioGRID) [PMID 31536960]; HNF4A (BIND) [PMID 14988562]; IFITM1 (BioGRID) [PMID 34709727]; IFITM3 (BioGRID) [PMID 34709727]; ILF3 (BioGRID) [PMID 22939629]; LAMP1 (IntAct/DIP/BioGRID) [PMID 25567906, 35271311]; LAMTOR1 (IntAct/DIP/BioGRID) [PMID 20381137, 22939629, 22980980, 25561175, 25567906, 29123114 and 3 more]; LAMTOR3 (BIND/IntAct/BioGRID/HPRD) [PMID 11266467, 15016825, 18479705, 20381137, 20655927, 21516116 and 10 more]; LAMTOR4 (IntAct/DIP/BioGRID) [PMID 22980980, 25561175, 25567906, 29123114, 33961781]; LAMTOR5 (IntAct/DIP/BioGRID) [PMID 22980980, 25561175, 25567906, 29123114, 33961781, 35271311]; LONP1 (BioGRID) [PMID 31536960]; LRPPRC (BioGRID) [PMID 31536960]; LRRC59 (BioGRID) [PMID 31536960]; LYPLA1 (BioGRID) [PMID 31536960]; MAP2K1 (BioGRID/HPRD) [PMID 11266467, 35831314]; MAPK1 (BioGRID) [PMID 35831314]; MRPS21 (BioGRID) [PMID 22939629]; MSRB2 (BioGRID) [PMID 31536960].
LAMTOR2 interacts with MTHFD2 (BioGRID) [PMID 31536960]; MTOR (IntAct/BioGRID) [PMID 20381137, 22980980]; NDUFA9 (BioGRID) [PMID 31536960]; NDUFS1 (BioGRID) [PMID 31536960]; NDUFS3 (BioGRID) [PMID 31536960]; NDUFV1 (BioGRID) [PMID 31536960]; NNT (BioGRID) [PMID 31536960]; NPC1 (BioGRID) [PMID 33144569]; NSD3 (BioGRID) [PMID 35271311]; P4HA1 (BioGRID) [PMID 31536960]; PDHA1 (BioGRID) [PMID 31536960]; PEBP1 (BioGRID) [PMID 31536960]; PIP4P1 (BioGRID) [PMID 35271311]; PLEKHM1 (IntAct/BioGRID) [PMID 33452816]; POR (BioGRID) [PMID 31536960]; PRKAA1 (BioGRID) [PMID 35831314]; PRKAB1 (BioGRID) [PMID 35831314]; PRKAG1 (BioGRID) [PMID 35831314]; PTP4A2 (BioGRID) [PMID 36300783]; RAB14 (BioGRID) [PMID 35271311]; RAB2A (BioGRID) [PMID 35271311]; RAB7A (BioGRID) [PMID 34432599, 35271311]; RAB9A (IntAct/BioGRID) [PMID 29568061]; RAC2 (BioGRID) [PMID 31871319]; RHOA (BioGRID) [PMID 31871319].
LAMTOR2 interacts with RHOC (BioGRID) [PMID 31871319]; RHOG (BioGRID) [PMID 31871319]; RHOQ (BioGRID) [PMID 31871319]; RING1 (BioGRID) [PMID 33961781]; RPTOR (IntAct/DIP/BioGRID) [PMID 20381137, 22980980, 25567906]; RRAGA (IntAct/DIP/BioGRID) [PMID 20381137, 22980980, 25561175, 25567906, 33961781]; RRAGB (IntAct/DIP/BioGRID) [PMID 20381137, 22980980, 25567906, 33961781]; RRAGC (IntAct/DIP/BioGRID) [PMID 20381137, 22980980, 25561175, 25567906, 33961781]; RRAGD (IntAct/BioGRID) [PMID 20381137, 33961781]; SCAMP3 (BioGRID) [PMID 35271311]; SDHB (BioGRID) [PMID 22939629]; SLC18B1 (BioGRID) [PMID 35271311]; SLC38A7 (BioGRID) [PMID 35561222]; SLC38A9 (IntAct/DIP/BioGRID) [PMID 25561175, 25567906, 33961781]; STX12 (BioGRID) [PMID 35271311]; STYX (BioGRID) [PMID 33961781]; TMEM184C (BioGRID) [PMID 35271311]; TMEM185A (BioGRID) [PMID 33961781]; TMEM192 (BioGRID) [PMID 33545068, 35271311]; TPP1 (BioGRID) [PMID 31536960]; TRIAP1 (BioGRID) [PMID 31536960]; TUBD1 (BioGRID) [PMID 33961781]; TXNDC12 (BioGRID) [PMID 31536960]; UQCRC1 (BioGRID) [PMID 31536960]; UQCRC2 (BioGRID) [PMID 31536960].
LAMTOR2 interacts with VAMP3 (BioGRID) [PMID 35271311]; VRK1 (BioGRID) [PMID 35271311]; YES1 (BioGRID) [PMID 33961781].
LAMTOR2 is in a complex with ATP6V0C (CORUM) [PMID 25002183]; ATP6V0D1 (CORUM) [PMID 25002183]; ATP6V1A (CORUM) [PMID 25002183]; ATP6V1B2 (CORUM) [PMID 25002183]; AXIN1 (CORUM) [PMID 25002183]; LAMTOR1 (IntAct/CORUM) [PMID 14681455, 25002183, 25567906, 29107538, 29138253, 29285400]; LAMTOR3 (IntAct/CORUM) [PMID 11266467, 14681455, 25002183, 25567906, 29107538, 29138253 and 1 more]; LAMTOR4 (IntAct/CORUM) [PMID 14681455, 25002183, 25567906, 29107538, 29138253, 29285400]; LAMTOR5 (IntAct/CORUM) [PMID 14681455, 25002183, 25567906, 29107538, 29138253, 29285400]; MAP2K1 (CORUM) [PMID 11266467]; MAPK1 (CORUM) [PMID 11266467]; PRKAA1 (CORUM) [PMID 25002183]; PRKAB1 (CORUM) [PMID 25002183]; PRKAG1 (CORUM) [PMID 25002183]; STK11 (CORUM) [PMID 25002183].